Organism: Drosophila melanogaster
Source: Alliance of Genome Resources disease annotations
Evidence codes: IEA electronic annotation

Associated genes (1):
- AlaRS-m (Alanyl-tRNA synthetase, mitochondrial): implicated via orthology, IEA based on AARS2 (Hsa)

Disease: progressive leukoencephalopathy with ovarian failure
An leukodystrophy characterized by loss of motor and cognitive skills, usually with onset in young adulthood, that has material basis in compound heterozygous mutation in the AARS2 gene on chromosome 6p21.
Identifier: DOID:0070396
Synonyms: LKENP
Parent terms: is a autosomal recessive disease; is a leukodystrophy; is a ovarian disease; is a Leukoencephalopathies
